Organism: Homo sapiens
Source: miEAA, miRWalk GO mature

microRNAs (14):
hsa-miR-101-3p hsa-miR-124-3p hsa-miR-128-3p hsa-miR-148a-3p hsa-miR-19a-3p hsa-miR-204-5p hsa-miR-21-5p hsa-miR-27a-3p hsa-miR-320b hsa-miR-34a-5p hsa-miR-423-3p hsa-miR-483-5p hsa-miR-744-5p hsa-miR-93-5p

microRNA set: GO0033129 positive regulation of histone phosphorylation
